Organism: Drosophila melanogaster
Source: FlyBase phenotype annotations (phenotypic class, or the anatomical structure affected)

Genes whose perturbation gives this phenotype (2):
- eya (eyes absent): eya<1> PMID:8756723
- hh (hedgehog): hh<ts2> PMID:8756723; hh<αTub84B.PB> PMID:8756723; hh<bar3> PMID:8756723

Phenotype: lamina forming neuroblast
A neuroblast that is the precursor of the lamina. The neuroblasts that give rise to the lamina neurons are located in the lateral edge of the larval outer optic anlage.
Identifier: FBbt:00001942
Synonyms: lamina precursor cell; LPC
Parent terms: is a outer optic anlage neuroblast
